GO term: copper ion transmembrane transporter activity
Species: Homo sapiens
Database: Gene Ontology annotations
Description: Enables the transfer of copper (Cu) ions from one side of a membrane to the other.
Identifier: GO:0005375
Parent terms: is a transition metal ion transmembrane transporter activity
Child terms with annotated genes: P-type divalent copper transporter activity (1); P-type monovalent copper transporter activity (2)
Aspect: molecular function
Evidence codes: IBA biological aspect of ancestor; IDA direct assay; IEA electronic annotation; ISS sequence or structural similarity; TAS traceable author statement

Genes annotated directly (7):
- SLC39A11 (solute carrier family 39 member 11): enables, ISS; IEA
- SLC46A3 (solute carrier family 46 member 3): enables, IEA
- SLC31A2 (solute carrier family 31 member 2): enables, IDA PMID:17617060; IDA PMID:17944601; TAS PMID:9207117; IEA
- SLC11A2 (solute carrier family 11 member 2): enables, IDA PMID:12734107
- ATP7B (ATPase copper transporting beta): enables, IDA PMID:26004889
- SLC31A1 (solute carrier family 31 member 1): enables, IDA PMID:11734551; IDA PMID:16135512; IDA PMID:17525160; IDA PMID:19740744; 5 more
- ATP7A (ATPase copper transporting alpha): enables, IDA (has input copper(1+); has output copper(1+)) PMID:10419525; ISS; IEA
